LMO3
Homo sapiens, miEAA, TransmiR Transcription factors precursor

microRNAs (50):
hsa-mir-6785 hsa-mir-4672 hsa-mir-5696 hsa-mir-1200 hsa-mir-6125 hsa-mir-3151 hsa-mir-6863 hsa-mir-4706 hsa-mir-6771 hsa-mir-142 hsa-mir-6819 hsa-mir-320e hsa-mir-3155a hsa-mir-3154 hsa-mir-3934 hsa-mir-3960 hsa-mir-6847 hsa-mir-3142 hsa-mir-3908 hsa-mir-7156 hsa-mir-23a hsa-mir-628 hsa-mir-4677 hsa-mir-1976 hsa-mir-5093
hsa-mir-6515 hsa-mir-6769b hsa-mir-3186 hsa-mir-4485 hsa-mir-4744 hsa-mir-199b hsa-mir-24-2 hsa-mir-3945 hsa-mir-1284 hsa-mir-6516 hsa-mir-223 hsa-mir-6832 hsa-mir-4457 hsa-mir-619 hsa-mir-4489 hsa-mir-6080 hsa-mir-27a hsa-mir-146a hsa-mir-6869 hsa-mir-4420 hsa-mir-1229 hsa-mir-5193 hsa-mir-2861 hsa-mir-4648 hsa-mir-126
